open rectifier potassium channel activity
Danio rerio, Gene Ontology annotations

Enables the transmembrane transfer of a potassium ion by an open rectifier voltage-gated channel. An open rectifier current-voltage relationship is one in which the direction of rectification depends on the external potassium ion concentration.

Identifier: GO:0005252
Parent terms: is a voltage-gated potassium channel activity
Aspect: molecular function
Evidence codes: IEA electronic annotation

Genes annotated directly (2):
- kcnk3a (potassium two pore domain channel subfamily K member 3a): enables, IEA
- kcnk3b (potassium two pore domain channel subfamily K member 3b): enables, IEA
